single-stranded DNA endonuclease activity
Caenorhabditis elegans, Gene Ontology annotations

Catalysis of the hydrolysis of ester linkages within a single-stranded deoxyribonucleic acid molecule by creating internal breaks.

Identifier: GO:0000014
Synonyms: single-stranded DNA endodeoxyribonuclease activity
Parent terms: is a DNA endonuclease activity; is a hydrolase activity, acting on ester bonds
Child terms with annotated genes: 3' overhang single-stranded DNA endonuclease activity (1)
Aspect: molecular function
Evidence codes: IBA biological aspect of ancestor; IDA direct assay

Genes annotated directly (2):
- dna-2 (DNA replication ATP-dependent helicase/nuclease DNA2): enables, IDA PMID:15745997
- mre-11 (Double-strand break repair protein mre-11): enables, IBA

Further genes annotated to more specific terms (1):
xpf-1
